Cell type: macrophage, palatine tonsil
Species: Homo sapiens
Database: Human Reference Atlas ASCT+B tables
Located in: diffuse lymphoid tissue; germinal center; tonsil germinal center mantle zone; tonsil germinal center
Organ: palatine tonsil

Protein markers (1):
CD14
